microRNA set: GO0071901 negative regulation of protein serine threonine kinase activity
Species: Mus musculus
Database: miEAA, miRWalk GO mature

microRNAs (21):
- mmu-let-7b-5p
- mmu-miR-126a-3p
- mmu-miR-136-5p
- mmu-miR-149-5p
- mmu-miR-15a-5p
- mmu-miR-17-5p
- mmu-miR-181a-5p
- mmu-miR-19b-3p
- mmu-miR-223-3p
- mmu-miR-24-3p
- mmu-miR-26a-5p
- mmu-miR-297a-5p
- mmu-miR-301b-3p
- mmu-miR-324-3p
- mmu-miR-34b-5p
- mmu-miR-362-5p
- mmu-miR-425-5p
- mmu-miR-541-5p
- mmu-miR-758-3p
- mmu-miR-7b-5p
- mmu-miR-9-5p
